Organism: Saccharomyces cerevisiae S288C
Source: Saccharomyces Genome Database phenotype annotations

Genes whose perturbation gives this phenotype (1):
- AFT1 (DNA-binding transcription factor AFT1): null, classical genetics, iron-free, little if any ferrous iron uptake under conditions of iron deprivation that is unaffected by additio PMID:7720713

Phenotype: small molecule transport: decreased (iron atom)
Parent terms: is a small molecule transport: decreased
